Organism: Sus scrofa
Source: Gene Ontology annotations
Aspect: biological process
Evidence codes: IBA biological aspect of ancestor; IEA electronic annotation; ISS sequence or structural similarity

Genes annotated directly (2):
- EIF2S1 (eukaryotic translation initiation factor 2 subunit alpha): involved in, ISS; IEA
- TRIM32 (tripartite motif containing 32): involved in, IBA

Genes annotated directly: involved in, IEA (25):
- ATF3 (activating transcription factor 3)
- ATF4 (activating transcription factor 4)
- ATXN3 (ataxin 3)
- CASTOR1 (cytosolic arginine sensor for mTORC1 subunit 1)
- CDKN1A (cyclin dependent kinase inhibitor 1A)
- EIF2AK3 (eukaryotic translation initiation factor 2 alpha kinase 3)
- FAS (Fas cell surface death receptor)
- FLCN (folliculin)
- GPR155 (G protein-coupled receptor 155)
- IMPACT (impact RWD domain protein)
- LARS1 (leucyl-tRNA synthetase 1)
- MAP3K5 (mitogen-activated protein kinase kinase kinase 5)
- MAPK3 (mitogen-activated protein kinase 3)
- MTOR (mechanistic target of rapamycin kinase)
- RRAGA (Ras related GTP binding A)
- RRAGB (Ras related GTP binding B)
- RRAGC (Ras related GTP binding C)
- RRAGD (Ras related GTP binding D)
- SAMTOR (S-adenosylmethionine sensor upstream of mTORC1)
- SESN1 (sestrin 1)
- SESN2 (sestrin 2)
- SESN3 (sestrin 3)
- SH3GLB1 (SH3 domain containing GRB2 like, endophilin B1)
- SZT2 (SZT2 subunit of KICSTOR complex)
- TFEB (transcription factor EB)

Genes annotated directly: involved in, IBA; IEA (12):
- CEP192 (centrosomal protein 192)
- DEPDC5 (DEP domain containing 5, GATOR1 subcomplex subunit)
- EIF2AK4 (eukaryotic translation initiation factor 2 alpha kinase 4)
- GCN1 (GCN1 activator of EIF2AK4)
- ITFG2 (integrin alpha FG-GAP repeat containing 2)
- KICS2 (KICSTOR subunit 2)
- KPTN (kaptin, actin binding protein)
- NPRL2 (NPR2 like, GATOR1 complex subunit)
- NPRL3 (NPR3 like, GATOR1 complex subunit)
- RNF152 (ring finger protein 152)
- WDR24 (WD repeat domain 24)
- WDR59 (WD repeat domain 59)

Further genes annotated to more specific terms (4):
SAR1B, ATF2, SAR1A, RNF167

GO term: cellular response to amino acid starvation
Any process that results in a change in state or activity of a cell (in terms of movement, secretion, enzyme production, gene expression, etc.) as a result of deprivation of amino acids.
Identifier: GO:0034198
Parent terms: is a cellular response to starvation; is a response to amino acid starvation
Child terms with annotated genes: cellular response to leucine starvation (12)
